Set: PMC5752532-oncotarget-08-109436-s004.xlsx-Cancer Vs Normal-down-Melanoma
Species: Homo sapiens
Database: Enrichr library Rummagene signatures
Study: PMC5752532
Set type: gene sets mined from supplementary tables of open-access papers
Resource: https://rummagene.com/

Labelled down (12):
CCND1, FGF18, FGF4, FGF5, FGF9, HGF, MAP2K2, MAPK3, PDGFD, PDGFRA, PDGFRB, PIK3R2
